Relations of Homo sapiens RNGTT in MSigDB transcription factor motif sets, through Pathway Commons

RNGTT has its expression controlled by ELK1; ESRRA; SP1.